NDUFA3 (Homo sapiens): relations recorded in curated interaction databases

NDUFA3 interacts with ACVR2B (BioGRID) [PMID 33961781]; AGPS (BioGRID) [PMID 31536960]; AGT (IntAct/BioGRID) [PMID 28514442, 33961781]; AQP3 (BioGRID) [PMID 33961781]; AR (BIND) [PMID 16137620]; ASS1 (BioGRID) [PMID 35271311]; ATF2 (BIND) [PMID 15546613]; ATP2A1 (BioGRID) [PMID 33961781]; ATP5F1B (BioGRID) [PMID 31536960]; BLVRA (BIND) [PMID 16137620]; BLVRB (BioGRID) [PMID 35271311]; C15orf48 (BioGRID) [PMID 31536960]; C9orf78 (BioGRID) [PMID 35271311]; CALD1 (BioGRID) [PMID 35271311]; CAPZB (BioGRID) [PMID 35271311]; CARM1 (BIND) [PMID 16137620]; CDC6 (BIND) [PMID 16109380]; CLDN11 (BIND) [PMID 15924147]; COX7A2L (BioGRID) [PMID 31536960]; CPSF6 (BioGRID) [PMID 35271311]; CRB3 (IntAct/BioGRID) [PMID 32296183]; CREBBP (BIND) [PMID 15829968]; CTNNB1 (BIND) [PMID 15829968]; CYB5R1 (BioGRID) [PMID 31536960]; CYB5R3 (BioGRID) [PMID 31536960].
NDUFA3 interacts with DNAJC30 (BioGRID) [PMID 33961781]; DQX1 (IntAct/BioGRID) [PMID 28514442]; E2F4 (BIND) [PMID 11799067, 15525513, 15782160]; EBP (IntAct/BioGRID) [PMID 32296183]; ECSIT (IntAct/BioGRID) [PMID 26186194, 28514442, 33961781]; EP300 (BIND) [PMID 16137620]; ERG28 (IntAct/BioGRID) [PMID 32296183]; ESD (BioGRID) [PMID 35271311]; FCGR3A (BioGRID) [PMID 33961781]; FKBP5 (BioGRID) [PMID 35271311]; GAL3ST1 (IntAct/BioGRID) [PMID 26186194, 28514442, 33961781]; GNG5 (BioGRID) [PMID 31536960]; GOLT1A (IntAct/BioGRID) [PMID 32296183]; GPR12 (BioGRID) [PMID 33961781]; GSTP1 (BioGRID) [PMID 35271311]; HADHA (BioGRID) [PMID 31536960]; HADHB (BioGRID) [PMID 31536960]; HEATR3 (BioGRID) [PMID 35271311]; HLA-DPA1 (IntAct/BioGRID) [PMID 26186194, 28514442]; HMGA1 (BIND) [PMID 15924147]; HNF4A (BIND) [PMID 14988562]; HSCB (BioGRID) [PMID 28380382]; IGF2BP3 (BioGRID) [PMID 35271311]; INTS9 (BioGRID) [PMID 35271311]; JUN (BIND) [PMID 15546613].
NDUFA3 interacts with KAT5 (BIND) [PMID 15829968]; LEPROTL1 (IntAct) [PMID 32296183]; LGALS1 (BioGRID) [PMID 35271311]; LMNB1 (BioGRID) [PMID 35271311]; MAGEA8 (BioGRID) [PMID 33961781]; MBD3 (BIND) [PMID 14633992]; MCM5 (BIND) [PMID 16109380]; MECP2 (BIND) [PMID 14633992]; MED1 (BIND) [PMID 16137620]; MGARP (BioGRID) [PMID 33961781]; MGST1 (BioGRID) [PMID 31536960]; MMGT1 (IntAct/BioGRID) [PMID 32296183, 35271311]; MTMR3 (BioGRID) [PMID 35271311]; MUC1 (IntAct/BioGRID) [PMID 32296183]; MYH9 (BioGRID) [PMID 35271311]; NANS (BioGRID) [PMID 35271311]; NCOA1 (BIND) [PMID 16137620]; NCOA2 (BIND) [PMID 16137620]; NCOA3 (BIND) [PMID 16137620]; NDUFA1 (BioGRID) [PMID 33961781]; NDUFA13 (IntAct/BioGRID) [PMID 28514442, 33961781]; NDUFA6 (IntAct) [PMID 12611891]; NDUFA7 (BioGRID) [PMID 33961781]; NDUFA8 (IntAct/BioGRID) [PMID 26186194, 28514442, 31536960, 33961781]; NDUFA9 (BioGRID) [PMID 33961781].
NDUFA3 interacts with NDUFAF4 (BioGRID) [PMID 33961781]; NDUFB11 (IntAct/BioGRID) [PMID 28514442, 33961781]; NDUFB3 (BioGRID) [PMID 33961781]; NDUFB5 (BioGRID) [PMID 33961781]; NDUFC2 (BioGRID) [PMID 33961781]; NDUFS1 (BioGRID) [PMID 31536960]; NDUFS3 (IntAct/BioGRID) [PMID 26186194, 27499296, 28514442, 33961781]; NDUFS5 (BioGRID) [PMID 33961781]; NDUFS6 (IntAct/BioGRID) [PMID 28514442, 33961781]; NDUFV2 (BioGRID) [PMID 33961781]; NDUFV3 (BioGRID) [PMID 33961781]; NRG1 (BioGRID) [PMID 26186194]; NRROS (IntAct/BioGRID) [PMID 28514442, 33961781]; ORC1 (BIND) [PMID 16109380]; ORC2 (BIND) [PMID 15910003, 16109380]; ORC4 (BIND) [PMID 16109380]; PATZ1 (BioGRID) [PMID 35271311]; PDCL3 (BioGRID) [PMID 35271311]; POLR2A (BIND) [PMID 15899964]; PRDX3 (BioGRID) [PMID 31536960]; PTH2R (BioGRID) [PMID 33961781]; RAB1A (BioGRID) [PMID 31536960]; RAB7A (BioGRID) [PMID 31536960]; RBL2 (BIND) [PMID 15525513]; RER1 (BioGRID) [PMID 35271311].
NDUFA3 interacts with RNASEH2A (BioGRID) [PMID 35271311]; RUVBL1 (BIND) [PMID 15829968]; SCCPDH (BioGRID) [PMID 31536960]; SERPINB13 (BIND) [PMID 15829968]; SLC18A1 (BioGRID) [PMID 26186194]; SLC22A4 (BioGRID) [PMID 33961781]; SLC2A9 (BioGRID) [PMID 33961781]; SLC7A8 (IntAct/BioGRID) [PMID 32296183]; SP1 (BIND) [PMID 15838506]; TAF1 (BIND) [PMID 15899964, 15988478]; TBP (BIND) [PMID 16137620]; THBS3 (BioGRID) [PMID 26186194]; TIMMDC1 (IntAct/BioGRID) [PMID 24344204]; TLCD4 (IntAct/BioGRID) [PMID 32296183]; TM4SF19 (IntAct/BioGRID) [PMID 32296183]; TMEM101 (IntAct/BioGRID) [PMID 32296183]; TMEM14B (IntAct/BioGRID) [PMID 32296183]; TMEM205 (IntAct/BioGRID) [PMID 32296183]; TMEM242 (IntAct/BioGRID) [PMID 32296183]; TMX2 (IntAct/BioGRID) [PMID 32296183]; TP53 (BIND) [PMID 16009130]; TP73 (BIND) [PMID 15893728]; XRCC5 (BIND) [PMID 15910003]; ZMYND10 (IntAct/BioGRID) [PMID 27173435].
NDUFA3 is affected by FAD (IntAct) [PMID 14681455, 16756485, 16828051, 24344204, 30030361]; FMN(3-) (IntAct) [PMID 14681455, 16756485, 16828051, 24344204, 30030361]; Fe2S2 iron-sulfur cluster (IntAct) [PMID 14681455, 16756485, 16828051, 24344204, 30030361]; Fe4S4 iron-sulfur cluster (IntAct) [PMID 14681455, 16756485, 16828051, 24344204, 30030361]; iron-sulfur cluster (IntAct) [PMID 14681455, 16756485, 16828051, 24344204, 30030361].
NDUFA3 is in a complex with MT-ND1 (IntAct/CORUM) [PMID 12611891, 14681455, 15317750, 16756485, 16828051, 24344204 and 1 more]; MT-ND2 (IntAct/CORUM) [PMID 12611891, 14681455, 15317750, 16756485, 16828051, 24344204 and 1 more]; MT-ND3 (IntAct/CORUM) [PMID 12611891, 14681455, 15317750, 16756485, 16828051, 24344204 and 1 more]; MT-ND4 (IntAct) [PMID 14681455, 16756485, 16828051, 24344204, 30030361]; MT-ND4L (IntAct/CORUM) [PMID 12611891, 14681455, 15317750, 16756485, 16828051, 24344204 and 1 more]; MT-ND5 (IntAct/CORUM) [PMID 12611891, 14681455, 16756485, 16828051, 24344204, 30030361]; MT-ND6 (IntAct/CORUM) [PMID 12611891, 14681455, 15317750, 16756485, 16828051, 24344204 and 1 more]; NDUFA1 (IntAct/CORUM) [PMID 12611891, 14681455, 15317750, 16756485, 16828051, 24344204 and 1 more]; NDUFA10 (IntAct/CORUM) [PMID 12611891, 14681455, 15317750, 16756485, 16828051, 24344204 and 1 more]; NDUFA11 (IntAct/CORUM) [PMID 12611891, 14681455, 16756485, 16828051, 24344204, 30030361]; NDUFA12 (IntAct/CORUM) [PMID 12611891, 14681455, 16756485, 16828051, 24344204, 30030361]; NDUFA13 (IntAct/CORUM) [PMID 12611891, 14681455, 16756485, 16828051, 24344204, 30030361]; NDUFA2 (IntAct/CORUM) [PMID 12611891, 14681455, 16756485, 16828051, 24344204, 30030361]; NDUFA4 (CORUM) [PMID 12611891]; NDUFA5 (IntAct/CORUM) [PMID 12611891, 14681455, 16756485, 16828051, 24344204, 30030361]; NDUFA6 (IntAct/CORUM) [PMID 12611891, 14681455, 15317750, 16756485, 16828051, 24344204 and 1 more]; NDUFA7 (IntAct/CORUM) [PMID 12611891, 14681455, 16756485, 16828051, 24344204, 30030361]; NDUFA8 (IntAct/CORUM) [PMID 12611891, 14681455, 15317750, 16756485, 16828051, 24344204 and 1 more]; NDUFA9 (IntAct/CORUM) [PMID 12611891, 14681455, 15317750, 16756485, 16828051, 24344204 and 1 more]; NDUFAB1 (IntAct/CORUM) [PMID 12611891, 14681455, 16756485, 16828051, 24344204, 30030361]; NDUFB1 (IntAct/CORUM) [PMID 12611891, 14681455, 16756485, 16828051, 24344204, 30030361]; NDUFB10 (IntAct/CORUM) [PMID 12611891, 14681455, 16756485, 16828051, 24344204, 30030361]; NDUFB11 (IntAct/CORUM) [PMID 12611891, 14681455, 16756485, 16828051, 24344204, 30030361]; NDUFB2 (IntAct/CORUM) [PMID 12611891, 14681455, 16756485, 16828051, 24344204, 30030361]; NDUFB3 (IntAct/CORUM) [PMID 12611891, 14681455, 16756485, 16828051, 24344204, 30030361].
NDUFA3 is in a complex with NDUFB4 (IntAct/CORUM) [PMID 12611891, 14681455, 16756485, 16828051, 24344204, 30030361]; NDUFB5 (IntAct/CORUM) [PMID 12611891, 14681455, 16756485, 16828051, 24344204, 30030361]; NDUFB6 (IntAct/CORUM) [PMID 12611891, 14681455, 16756485, 16828051, 24344204, 30030361]; NDUFB7 (IntAct/CORUM) [PMID 12611891, 14681455, 16756485, 16828051, 24344204, 30030361]; NDUFB8 (IntAct/CORUM) [PMID 12611891, 14681455, 16756485, 16828051, 24344204, 30030361]; NDUFB9 (IntAct/CORUM) [PMID 12611891, 14681455, 16756485, 16828051, 24344204, 30030361]; NDUFC1 (IntAct/CORUM) [PMID 12611891, 14681455, 15317750, 16756485, 16828051, 24344204 and 1 more]; NDUFC2 (IntAct/CORUM) [PMID 12611891, 14681455, 16756485, 16828051, 24344204, 30030361]; NDUFS1 (IntAct/CORUM) [PMID 12611891, 14681455, 16756485, 16828051, 24344204, 30030361]; NDUFS2 (IntAct/CORUM) [PMID 12611891, 14681455, 16756485, 16828051, 24344204, 30030361]; NDUFS3 (IntAct/CORUM) [PMID 12611891, 14681455, 16756485, 16828051, 24344204, 30030361]; NDUFS4 (IntAct/CORUM) [PMID 12611891, 14681455, 16756485, 16828051, 24344204, 30030361]; NDUFS5 (IntAct/CORUM) [PMID 12611891, 14681455, 15317750, 16756485, 16828051, 24344204 and 1 more]; NDUFS6 (IntAct/CORUM) [PMID 12611891, 14681455, 16756485, 16828051, 24344204, 30030361]; NDUFS7 (IntAct/CORUM) [PMID 12611891, 14681455, 16756485, 16828051, 24344204, 30030361]; NDUFS8 (IntAct/CORUM) [PMID 12611891, 14681455, 16756485, 16828051, 24344204, 30030361]; NDUFV1 (IntAct/CORUM) [PMID 12611891, 14681455, 16756485, 16828051, 24344204, 30030361]; NDUFV2 (IntAct/CORUM) [PMID 12611891, 14681455, 16756485, 16828051, 24344204, 30030361]; NDUFV3 (IntAct/CORUM) [PMID 12611891, 14681455, 16756485, 16828051, 24344204, 30030361].